Relations of Homo sapiens OR8B8 in curated interaction databases, through Pathway Commons

OR8B8 interacts with BRD7 (BioGRID) [PMID 33961781]; PBRM1 (BioGRID) [PMID 33961781]; YLPM1 (BioGRID) [PMID 33961781].